Organism: Homo sapiens
Source: MSigDB 2026.2.Hs, GO molecular function

Members (6):
- TEP1 (telomerase associated protein 1)
- DKC1 (dyskerin pseudouridine synthase 1)
- TERT (telomerase reverse transcriptase)
- PTGES3 (prostaglandin E synthase 3)
- TERF2 (telomeric repeat binding factor 2)
- TERF1 (telomeric repeat binding factor 1)

Gene list: GOMF_TELOMERASE_ACTIVITY
telomerase activity
Exact source: GO:0003720
